Organism: Homo sapiens
Source: miEAA, GO Annotations indirect mature

microRNAs (58):
- hsa-miR-4790-5p
- hsa-miR-3928-5p
- hsa-miR-6879-3p
- hsa-miR-92a-3p
- hsa-miR-3124-3p
- hsa-miR-122-5p
- hsa-miR-500b-3p
- hsa-miR-564
- hsa-miR-4708-5p
- hsa-miR-129-5p
- hsa-miR-29b-3p
- hsa-miR-301a-3p
- hsa-miR-4295
- hsa-miR-640
- hsa-miR-26b-5p
- hsa-miR-8079
- hsa-miR-3198
- hsa-miR-3666
- hsa-miR-6514-5p
- hsa-miR-150-5p
- hsa-miR-24-3p
- hsa-miR-3652
- hsa-miR-518a-3p
- hsa-miR-4294
- hsa-miR-10b-5p
- hsa-miR-150-3p
- hsa-miR-504-3p
- hsa-miR-1245a
- hsa-miR-4315
- hsa-miR-301b-3p
- hsa-miR-8082
- hsa-miR-4309
- hsa-miR-130b-3p
- hsa-miR-1307-3p
- hsa-miR-183-5p
- hsa-miR-8055
- hsa-miR-4770
- hsa-miR-27a-3p
- hsa-miR-4430
- hsa-miR-6806-3p
- hsa-miR-143-3p
- hsa-miR-6088
- hsa-miR-106a-3p
- hsa-miR-4635
- hsa-miR-3135b
- hsa-miR-5197-5p
- hsa-miR-127-5p
- hsa-miR-4539
- hsa-miR-4749-3p
- hsa-miR-132-3p
- hsa-miR-1289
- hsa-miR-5579-3p
- hsa-miR-7843-3p
- hsa-miR-1-3p
- hsa-miR-454-3p
- hsa-miR-130a-3p
- hsa-miR-4638-5p
- hsa-miR-4534

microRNA set: lymphocyte migration (GO:0072676)
